Organism: Canis lupus familiaris
Source: Gene Ontology annotations
Aspect: molecular function
Evidence codes: IBA biological aspect of ancestor

Genes annotated directly (1):
- QTGAL: enables, IBA

GO term: tRNA-queuosine(34) galactosyltransferase activity
Catalysis of the reaction: queuosine34 in tRNA + UDP-alpha-D-galactose = H+ + O-5''-beta-D-galactosylqueuosine34 in tRNATyr + UDP. Substrates include tRNA(Tyr) and tRNA(Asp).
Identifier: GO:0141125
Synonyms: tRNA queuosine(34) galactosyltransferase activity
Parent terms: is a UDP-galactosyltransferase activity; is a catalytic activity, acting on a tRNA
